Organism: Homo sapiens
Source: Harmonizome dataset Pathway Commons Protein-Protein Interactions
Set type: interacting protein
Association: protein-protein associations from low-throughput or high-throughput protein-protein interaction data
Measurement: association by data aggregation

Genes (831):
ABL1 ACACA ACADM ACOT9 ACOX1 ACTA2 ACTB ACTBL2 ACTN1 ACTR1A AGL AGO1 AGO2 AGO3 AHCY AHNAK AIFM1 ALB ALDH1B1 ALDH2 ALDH3A2 ALDH9A1 ALDOC ALYREF AMPD1
ANAPC10 ANK2 ANXA1 ANXA2 ANXA4 ANXA7 AP2A1 AP2A2 AP2B1 AP2M1 AP3B1 APOBEC3B ARCN1 ARF1 ARG1 ARL1 ARL8B ASF1A ASH2L ATG3 ATG4A ATG4B ATG7 ATP1A1 ATP1A2
ATP5F1A ATP5F1B ATP5F1C ATP5MG ATP5PO AURKA BACH1 BAG4 BCAS2 BCKDHA BCL7C BEND5 BET1 BRIX1 BUB3 C18orf32 C1orf35 C1QBP C8orf33 CAD CALML5 CALR CAMSAP3 CANX CAPZB
CARM1 CAT CBR3 CBS CCAR1 CCDC59 CCNT1 CCT2 CCT3 CCT4 CCT5 CCT6A CCT7 CCT8 CDC23 CDC42 CDC5L CDK2 CDK4 CELF2 CEP55 CFL1 CHAF1A CHD4 CHTOP
CIRBP CIZ1 CKB CLASP1 CLIC1 CLINT1 CLTC CLTCL1 CNN3 CNOT12 COA5 COA6 COL1A1 COPB1 COX5B COXFA4 CPSF1 CPSF6 CPSF7 CRKL CSE1L CSNK2A1 CSNK2A2 CSTB CTPS1
CTSA CTSD CUL2 CUL3 CYP2C8 CYP4Z2P DAB2 DAP3 DARS1 DAZAP1 DCD DDB1 DDOST DDX1 DDX17 DDX20 DDX21 DDX24 DDX27 DDX3X DDX5 DENND3 DES DGAT2L7P DHX15
DHX30 DHX57 DHX8 DHX9 DKC1 DLAT DLD DNAAF4 DNAJA1 DNAJA2 DNAJB1 DNAJC10 DNAJC7 DNAJC9 DOCK7 DOK1 DSC2 DSG1 DSP DUT DYNC1H1 DYNLL2 ECH1 EEF1A1 EEF1A2
EEF1B2 EEF1G EEF2 EFTUD2 EIF4A1 EIF5A EIF5A2 EIF6 ELAVL1 EMD ENO1 ENO2 EPDR1 EPPK1 EPRS1 ERH ESS2 EWSR1 EXOSC1 EXOSC10 EXOSC2 EXOSC4 EXOSC9 EZR F7
F8 FAM91A1 FASN FAU FBL FCHO2 FIP1L1 FIS1 FLCN FLG2 FLNA FLNB FLNC FLYWCH1 FNIP1 FOXK1 FOXK2 FTSJ3 FUS FYCO1 G3BP1 GABARAP GABARAPL1 GABARAPL2 GAPDH
GAR1 GART GATAD2A GCN1 GFAP GIPC1 GLA GMDS GMPPA GMPS GNL3 GNL3L GPC4 GPC6 GRB2 GRSF1 GRWD1 GSN GSTP1 GTF2I GTSE1 GYG1 GYS1 H1-0 H1-10
H1-2 H1-3 H2AC4 H2AZ2 H2BC13 H2BC21 H4C6 HACD3 HADHA HADHB HAT1 HEY1 HIKESHI HLA-B HMGB1 HMMR HNRNPA0 HNRNPA1 HNRNPA2B1 HNRNPA3 HNRNPAB HNRNPC HNRNPCL1 HNRNPD HNRNPDL
HNRNPF HNRNPH1 HNRNPH2 HNRNPH3 HNRNPK HNRNPL HNRNPM HNRNPR HNRNPU HNRNPUL1 HNRNPUL2 HOXA9 HOXB9 HOXC8 HOXC9 HP1BP3 HPRT1 HSD17B10 HSD17B4 HSDL2 HSP90AA1 HSP90AA2P HSP90AB1 HSP90AB2P HSP90B1
HSPA1B HSPA1L HSPA4 HSPA4L HSPA5 HSPA6 HSPA7 HSPA8 HSPA9 HSPB1 HSPD1 HSPE1 HSPH1 IARS1 IER3IP1 IGF2BP1 IGF2BP2 IGF2BP3 IGHG2 IGHM IGKV1-5 ILF2 ILF3 IMPDH2 IPO5
IQCB1 IQGAP2 IQSEC1 IRS4 JUP KARS1 KBTBD6 KCNH2 KEAP1 KHDRBS1 KHSRP KIF5B KLF16 KLHL12 KPNA2 KRT1 KRT10 KRT13 KRT14 KRT16 KRT17 KRT2 KRT24 KRT27 KRT3
KRT4 KRT5 KRT6A KRT6B KRT6C KRT71 KRT75 KRT76 KRT77 KRT82 KRT9 KYAT3 LARP1 LDHA LDHB LENG1 LETM2 LGALS3BP LGALS7B LGMN LLGL1 LMNA LRRC47 LSM14A LSM2
LTV1 LYAR MALT1 MAP1A MAP1B MAP1LC3A MAP1S MAP4 MAP7D1 MAP7D2 MARCKS MARK2 MARS1 MAT2A MATR3 MAZ MCCC2 MCM3 MCM5 MDH2 MED30 MED8 MIF MKI67 MON1B
MOV10 MPP2 MRPS11 MRPS14 MRPS22 MSANTD4 MSH6 MSX1 MTAP MTHFD1 MTHFD1L MTREX MYBBP1A MYCBP2 MYH10 MYH9 MYL12A MYL6 MYO1B MYO6 MZT2B NACA NAP1L1 NBR1 NCOA5
NCOA7 NCOR1 NEDD4 NEFM NEK1 NEK9 NFKB1 NIF3L1 NIP7 NIPSNAP1 NIPSNAP2 NKRF NME1 NONO NOP2 NPM1 NSMAF NUCLEOLIN NUDT1 NUDT16L1 NUDT21 NUP155 NUP210 NUP214 NUP50
NUP88 NXF1 OAT PABPC1 PABPC4 PABPN1 PAICS PCBD1 PCBP1 PCBP2 PCMT1 PCNA PDCD6 PDCD6IP PDCD7 PDHB PDIA3 PDIA6 PDXK PEF1 PFN1 PFN2 PGAM2 PGK1 PHB1
PHGDH PIP PKM PKP1 PLCG1 PLEC PLOD1 PLOD3 PLRG1 PLS3 POF1B POFUT2 POLR1A POLR2A PPA1 PPIA PPIL1 PPP1CC PPP2CA PPP2R1A PPP2R2B PRC1 PRDX1 PRDX2 PRDX3
PRDX4 PRDX6 PRH2 PRKAA1 PRKAG1 PRKAR2A PRKCI PRKCZ PRKDC PRMT1 PRMT5 PRPF19 PRPF31 PRPF38B PRPF39 PRPF6 PRPH PRRC2C PSMA6 PSMB1 PSMB2 PSMB5 PSMC3 PSMC4 PSME3
PTBP1 PTBP3 PUF60 PURA PWP1 PYCR1 QPCT RAB10 RAB15 RAB1A RAB23 RAB33B RAB39A RAB3GAP2 RAB7A RAB8B RABAC1 RAC3 RAE1 RAN RANBP6 RASSF1 RASSF5 RBBP4 RBBP6
RBFOX2 RBM12B RBM14 RBM15 RBM15B RBM22 RBM28 RBM3 RBM34 RBM39 RBMX RBMXL2 RCBTB1 RCC2 RCN2 RDX RER1 RFC5 RMC1 RNF139 RNMT RNPC3 RNPS1 RO60 RPA1
RPA2 RPA3 RPF2 RPL10 RPL10A RPL10L RPL11 RPL12 RPL13 RPL13A RPL14 RPL15 RPL18 RPL18A RPL19 RPL21 RPL22 RPL23 RPL23A RPL24 RPL26L1 RPL27 RPL28 RPL3 RPL30
RPL31 RPL35A RPL36 RPL37A RPL38 RPL4 RPL5 RPL6 RPL7A RPL7L1 RPL8 RPLP0 RPLP1 RPLP2 RPN1 RPRD1A RPS10 RPS11 RPS13 RPS14 RPS15A RPS16 RPS17 RPS18 RPS19
RPS19BP1 RPS2 RPS20 RPS23 RPS24 RPS25 RPS27 RPS28 RPS3 RPS4X RPS5 RPS6 RPS7 RPS8 RPS9 RPTN RRP1 RRS1 RSL1D1 RTCB RTRAF RUVBL1 RUVBL2 S100A11 S100A16
S100A8 S100A9 SACK1D SAFB SAFB2 SAMHD1 SCAP SDHA SDHB SEC16A SEC23A SEC23B SEC24A SEC24C SEC61A1 SEPTIN9 SERBP1 SERPINB13 SERPINB2 SERPINB3 SERPINB4 SERPINE1 SET SF3A1 SF3B1
SF3B2 SF3B3 SF3B5 SFN SFPQ SKA3 SLC25A13 SLC25A3 SLC25A5 SLC25A6 SLK SMARCA5 SMARCB1 SMARCC2 SNAP29 SNRNP200 SNRNP35 SNRNP70 SNRPA SNRPB SNRPC SNRPD1 SNRPD2 SNRPD3 SNRPE
SNRPG SNX3 SPTAN1 SPTBN1 SQSTM1 SRI SRP14 SRP19 SRP9 SRPX SRRM2 SRRT SRSF1 SRSF10 SRSF2 SRSF3 SRSF4 SRSF5 SRSF7 SRSF9 SSB SSBP1 SSR4 SSRP1 STBD1
STK3 STK4 STRBP SUPT16H SYNCRIP TAF15 TAGLN2 TARDBP TBC1D15 TBC1D2B TCP1 TECPR1 TECR TEFM TENM3 TERF2 TEX10 TF TFCP2 TFG TGM1 THOC2 THOC6 TIA1 TIAL1
TIMM44 TIMM50 TMED10 TMED2 TMEM160 TMPO TNPO1 TNPO2 TNRC6B TNRC6C TOP1 TOPBP1 TP53 TPI1 TPR TRA2A TRAP1 TRIM21 TRIM28 TRIM33 TRIM41 TRIO TRIP11 TSG101 TSR1
TSR2 TUBA1A TUBA1C TUBA3C TUBA4A TUBB TUBB1 TUBB2A TUBB4B TUFM TXN U2AF1 U2AF2 U2SURP UBA52 UBC UBE2L3 UNC80 UPF1 UPF2 VAT1 VDAC2 VIM VTN WBP2
WDFY3 WDR11 WDR41 WDR45B WDR48 WDR77 XPO1 XPO5 XRCC5 XRCC6 XRN2 YAE1 YBX1 YBX3 YIPF1 YKT6 YLPM1 YTHDC2 YTHDF2 YWHAB YWHAE YWHAQ YWHAZ ZC3H4 ZC3HAV1L
ZCCHC8 ZMAT5 ZNF326 ZNF510 ZNF638 ZNF768

Set: SEC24B
SEC24 family member B. The protein encoded by this gene is a member of the SEC24 subfamily of the SEC23/SEC24 family, which is involved in vesicle trafficking. The encoded protein has similarity to yeast Sec24p component of COPII. COPII is the coat protein complex responsible for vesicle budding from the ER. The role of this gene product is implicated in the shaping of the vesicle, and also in cargo selection and concentration. Two transcript variants encoding different isoforms have been found for this gene. [provided by RefSeq, Jul 2008] (NCBI Entrez Gene Database, 10427)
Link: http://www.ncbi.nlm.nih.gov/gene/10427
